Organism: Homo sapiens
Source: Enrichr library Rummagene signatures
Set type: gene sets mined from supplementary tables of open-access papers
Resource: https://rummagene.com/

Labelled up (163):
ABCA3, ABCA8, ACADL, ADARB1, ADGRF3, ADGRG1, ADGRL3, ALG13, ALOX12, ANKS1B, ARHGAP24, ARHGEF9, ASTN1, ASZ1, ATP6V0E2, BARX1, BCO2, BHLHE41, C5, CACNA1D, CADPS2, CAMK4, CD36, CDK14, CHRNB1,
CHSY3, CMTM1, COL1A2, COX10, CPSF4L, CYP2U1, DCLK1, DCN, DOK7, EPDR1, EPHA3, EPHA6, EXOC1, FAM111A, FBN2, FBXO17, FKRP, FRAS1, FREM2, GALNT3, GAPDHS, GGA1, GLB1L2, GLMP, GLRB,
GNAT3, GPER1, GPR34, GRAMD2B, GREM2, GUCY1A2, H3C13, H3C14, H3C15, HDGFL3, HERC3, HHIP, HMGA2, HOOK1, HRH1, INA, ITGA4, KATNAL2, KBTBD3, KCNH5, KCNK15, KCNU1, KEAP1, KHK, KLHL30,
KLHL4, LGR5, LHX9, LOX, LUM, MAN1A1, MC1R, MKX, MST1R, MYLK, NDRG4, NDST4, NEGR1, NLGN4X, NLGN4Y, NPY1R, NR5A2, NXNL2, ODAM, OLR1, OTULINL, PABPC4L, PAG1, PCDHB4, PIKFYVE,
PITX2, PKP2, PLN, POLE4, PRDM10, PRDM2, PRKG1, PZP, RASL10B, RBM15B, RNF148, RNF150, RNF182, RUNDC3B, RXFP1, SCCPDH, SCIN, SECTM1, SENP8, SH3BGR, SIRT5, SLC12A3, SLC16A9, SLC35G3, SLC35G4,
SLC35G5, SLC35G6, SLC40A1, SNCA, SPINK13, SPINK5, SPINK6, SPPL2C, SSTR1, SYNGAP1, TAF13, TAS2R19, TAS2R20, TAS2R30, TAS2R31, TAS2R33, TAS2R36, TAS2R43, TAS2R45, TAS2R46, TAS2R50, TGFBRAP1, TKFC, TMEM200B, TRAF5,
TRHDE, TRIM46, TUB, UCHL1, UNC5D, WFDC1, ZDHHC14, ZDHHC22, ZEB1, ZFHX4, ZNF446, ZNF521, ZP3

Gene set: PMC4236147-pone.0113141.s004.xls-DEG UP-gene
Study: PMC4236147
